Organism: Homo sapiens
Source: Gene Ontology annotations
Aspect: molecular function
Evidence codes: IEA electronic annotation

Genes annotated directly (1):
- ENTPD6 (ectonucleoside triphosphate diphosphohydrolase 6): enables, IEA

GO term: guanosine-5'-triphosphate,3'-diphosphate diphosphatase activity
Catalysis of the reaction: guanosine 5'-triphosphate,3'-diphosphate + H2O = guanosine 5'-diphosphate,3'-diphosphate + phosphate.
Identifier: GO:0008894
Synonyms: guanosine-5'-triphosphate,3'-diphosphate pyrophosphatase activity
Parent terms: is a pyrophosphatase activity
